GO term: L-tyrosine:2-oxoglutarate transaminase activity
Species: Escherichia coli K-12
Database: Gene Ontology annotations
Description: Catalysis of the reaction: L-tyrosine + 2-oxoglutarate = 3-(4-hydroxyphenyl)pyruvate + L-glutamate.
Identifier: GO:0004838
Synonyms: L-tyrosine-2-oxoglutarate transaminase activity; L-tyrosine:2-oxoglutarate aminotransferase activity
Parent terms: is a aromatic-amino-acid:2-oxoglutarate transaminase activity
Aspect: molecular function
Evidence codes: IBA biological aspect of ancestor; IDA direct assay; IEA electronic annotation; IMP mutant phenotype

Genes annotated directly (2):
- aspC (aspartate aminotransferase): enables, IMP PMID:15983; IBA; IEA
- tyrB (tyrosine aminotransferase): enables, IMP PMID:15983; IDA PMID:236311; IBA; IEA
